microRNA set: Fas
Species: Mus musculus
Database: miEAA, miRTarBase mature

microRNAs (2):
mmu-miR-23a-3p, mmu-miR-23b-3p
